lactose intolerance
Xenopus tropicalis, Alliance of Genome Resources disease annotations

A carbohydrate metabolic disorder that is characterized by the impaired ability to digest lactose.

Identifier: DOID:10604
Synonyms: alactasia; Dairy Product Intolerance; Hypolactasia; Lactose Malabsorption; LM - lactose malabsorption; milk sugar intolerance
Parent terms: is a carbohydrate metabolic disorder; is a Malabsorption Syndromes
Evidence codes: IEA electronic annotation

Associated genes (1):
- mcm6 (minichromosome maintenance complex component 6): implicated via orthology, IEA based on MCM6 (Hsa)
